Organism: Danio rerio
Source: Alliance of Genome Resources curated wild-type expression
Aspect: zebrafish anatomy

Genes expressed here (22):
- etv4 (ETS variant transcription factor 4): (Segmentation:10-13 somites, RNA in situ) PMID:9671318
- fgfr1b (fibroblast growth factor receptor 1b): (Segmentation:20-25 somites, RNA in situ) PMID:19733072
- foxa2 (forkhead box A2): (Pharyngula:Prim-5, RNA in situ) PMID:20122919
- gabra2a (gamma-aminobutyric acid type A receptor subunit alpha2a): (Segmentation:14-19 somites, RNA in situ) PMID:29124181; (Segmentation:10-13 somites, RNA in situ) PMID:29124181; 1 more
- gli1 (GLI family zinc finger 1): (Segmentation:14-19 somites, RNA in situ) PMID:21389116; (Pharyngula:Prim-5, RNA in situ) PMID:20122919
- gli2a (GLI family zinc finger 2a): (Segmentation:14-19 somites, RNA in situ) PMID:21389116; (Segmentation:14-19 somites, RNA in situ) PMID:20122919; 1 more
- gli3 (GLI family zinc finger 3): (Segmentation:14-19 somites, RNA in situ) PMID:20122919
- mdkb (midkine b): (Segmentation:14-19 somites, RNA in situ) PMID:12743018
- meis3 (myeloid ecotropic viral integration site 3): (Segmentation:14-19 somites, RNA in situ) PMID:17998248
- neurod1 (neuronal differentiation 1): (Pharyngula:Prim-5, RNA in situ) PMID:9733104
- neurog1 (neurogenin 1): (Pharyngula:Prim-5, RNA in situ) PMID:9733104
- nkx2.2a (NK2 homeobox 2a): (Pharyngula:Prim-5, RNA in situ) PMID:20122919
- nkx6-1 (NK6 homeobox 1): (Pharyngula:Prim-5, RNA in situ) PMID:15456722
- pax2a (paired box 2a): (Segmentation:14-19 somites, immunohistochemistry) PMID:1361000
- pax3a (paired box 3a): (Pharyngula:Prim-5, RNA in situ) PMID:20122919
- pax6a (paired box 6a): (Segmentation:10-13 somites, RNA in situ) PMID:17998248
- pax7a (paired box 7a): (Segmentation:14-19 somites, RNA in situ) PMID:12091300
- phox2a (paired like homeobox 2A): (Segmentation:20-25 somites, RNA in situ) PMID:10595509
- ptch2 (patched 2): (Segmentation:14-19 somites, RNA in situ) PMID:21389116; (Pharyngula:Prim-5, RNA in situ) PMID:20122919
- shhb (sonic hedgehog signaling molecule b): (Segmentation:14-19 somites, RNA in situ) PMID:21389116
- tgif1 (TGFB-induced factor homeobox 1): (Segmentation:14-19 somites, RNA in situ) PMID:17998248; (Segmentation:10-13 somites, RNA in situ) PMID:17998248
- tshz3b (teashirt zinc finger homeobox 3b): (Segmentation:20-25 somites, RNA in situ) PMID:21714061; (Segmentation:14-19 somites, RNA in situ) PMID:21714061

Structure: hindbrain neural tube
Portion of posterior neural tube that gives rise to the hindbrain.
Identifier: ZFA:0007043
Parent terms: is a anatomical entity; is a portion of tissue; part of posterior neural tube
